# ARID3C (AT-rich interaction domain 3C)

Organism: Homo sapiens
Source: ChEA3 tissue library, other lower GI
Content: genes co-expressed with the factor in samples of this tissue

Co-expressed genes (300):
PRR23A CYP2A13 RP11-1079K10.1 FAM47DP OR2M4 RPS7P12 BNIP3P32 RPS4XP19 OR52D1 ZSWIM2 RP5-1174J21.2 RP1-48J14.1 AP000593.6 RPL21P75 CHORDC2P NPFFR2 RP11-147K6.1 RP11-434I12.5 RP11-114M5.3 RP11-365D9.1 AL008723.1 DBIL5P2 RUFY4 MT1HL1 RP4-809F4.1
KRT71 MESP2 FAM90A11 RP11-320A16.1 HMGB3P18 BTF3P8 CTD-2158P22.4 CTD-2207O23.10 PCDHA8 CYP2A7 RP3-347M6.1 DOC2GP RP11-325E5.4 RP11-1396O13.2 ZNF736P9Y LYPD2 RPL5P28 CER1 RP3-395C13.1 RP11-11C20.1 RPS5P7 EEF1DP6 TERF1P3 CTC-398G3.6 SPMAP2L
RP11-322E11.6 RNF151 RP11-577H5.1 RP3-405J10.5 TOB2P1 RP13-580B18.1 RP11-745A24.2 GLS2 RP11-603K19.1 PPIAP28 FAM90A28P GOLGA8VP HMGN1P18 AC005102.1 PPIAP16 RP11-334E6.2 RPL21P42 HNRNPCP1 OR4K14 NDUFA5P5 SLC25A6P6 PRDX2P1 PPIAP21 PPIAP25 CYP21A2
GOT1L1 MOCS1 RP1-19N1.1 HOXD13 RPL21P127 ELOCP22 OR4F7P LOXL3 CBLL2 TFAP2E CTD-2320J21.1 SMARCE1P2 CCDC92B RP11-941H19.2 NR0B1 RP11-540B6.2 PPP3R2 RP11-30B1.1 RP1-102E24.9 CA11 COX5BP7 CFL1P6 RWDD4P1 EEF1A1P2 AC093166.1
RPL21P28 UCN2 NUDT19P5 RPL26P37 RP11-794C22.2 RP11-367G18.2 C1orf94 RPL22P11 NDFIP1P1 SYN1 AC093162.5 RPL7P33 RP1-303A1.1 RP11-40H20.5 CHCHD4P3 RP11-328C8.2 RPL35AP35 RP11-420K10.1 UBA52P8 RP11-367O10.1 BNIP3P1 H3P6 RP13-492C18.2 BOLA2P3 PTH1R
HSPA12B FAM86JP GAMT PRKACG CELSR3 AC018738.2 C6orf89 RP3-406A7.3 TOPORS REN C1QTNF2 RP11-357G3.2 PPP1R26P1 CTA-85E5.6 COL1A1 GUSBP4 VN1R84P CNOT9 RPL28 ARMC12 RPS2P1 SPMIP7 RP11-745O10.4 CDC42P1 RP11-571F15.2
RP11-1110J8.1 RPL7P34 CTD-3193K9.1 RP5-1106E3.1 AC068533.7 AP000343.1 CTB-47B11.1 RP11-554D14.2 GNA12 RP11-256G5.1 HIPK4 C1QTNF5 AC136612.1 RP11-885L14.1 PCBP4 RPL5P11 TUBAP1 PABPC3 RP11-456J20.1 KRT18P16 COL26A1 TMEM42 PSAT1P1 LOXL1 MARVELD1
MORF4L1P5 RRM2P2 PRH1 RP11-685B14.3 RTL5 PTK7 CLIP3 SMO CCDC106 RP13-488H8.1 RPL12P8 CRMP1 RPL30P11 LANCL2 HTRA1 SNPH CD1E GPC1 PPIAP31 RP11-24M17.5 CARMIL3 CORO2B RPS15AP38 RPL21P13 GNB3
FGD1 TMEM132D RHBDF1 TLCD3A WASF3 MXRA8 HYAL1 VASN FOXL2 RP11-422P24.9 INTS15 C3orf18 ACTR1B RFTN1 NT5C3B DAXX FZD2 TMEM203 UBQLN4 COLGALT1 AC244489.1 CMTM3 EDC3 NT5DC2 TRAPPC12
TTLL11 RP11-371A22.1 RP11-342F17.2 GPX8 SLC2A8 RP11-58A11.2 FANCE CD276 RP4-725G10.4 RP11-146N23.1 P4HA2 TSHZ1 PSMB4 RP11-382N13.1 CRTAP SLC35B2 BMP1 TIMM10B CDCA4 TECTA SLC24A3 AP000936.1 COMMD7 CCDC102A EFEMP2
ZFYVE21 OTUD5 TCF3 MAP1A WTAPP1 MRC2 FLJ42102 TEX261 SLC16A2 NXN CFC1 ASS1P2 B4GALT2 SAMD14 NKAIN3 GUCY2D OAF CTSK ZYX ZCCHC24 ADRA2C SPPL3 PCDHA1 EFHD1 HHIPL1
USP39 RP11-118F2.2 CDC45 MXRA7 CLEC4M ZNF618 ADGRL1 OGFOD3 MFGE8 OSR2 TBKBP1 HIC1 PDGFRB TMEM59L PITPNA CLSTN1 AC007906.1 HTR1B FKBP10 HK1 RPL21P121 C19orf73 CTD-2369P2.12 RARG ITGB5
